Signature: Breast_Folgueira09_34genes
Species: Homo sapiens
Database: GeneSigDB
Description: Table II. Genes more expressed in post-chemotherapy samples (pFDR<0.01 and Fc ò2). Fc (Post/Pre-CT)  fold change of mean relative expression between post- and pre-chemotherapy samples.
Tissue: Breast
Study organism: Human
Platform: Custom cDNA Array
Source paper: PMID 19724859, Table21

Genes (26):
- GNAI2 (G protein subunit alpha i2)
- WWP2 (WW domain containing E3 ubiquitin protein ligase 2)
- FOSB (FosB proto-oncogene, AP-1 transcription factor subunit)
- ADAMTS1 (ADAM metallopeptidase with thrombospondin type 1 motif 1)
- PDZRN3 (PDZ domain containing ring finger 3)
- SMOC2 (SPARC related modular calcium binding 2)
- FXYD6 (FXYD domain containing ion transport regulator 6)
- BTG2 (BTG anti-proliferation factor 2)
- SASH1 (SAM and SH3 domain containing 1)
- ABI3 (ABI family member 3)
- PDGFRL (platelet derived growth factor receptor like)
- TOM1L2 (target of myb1 like 2 membrane trafficking protein)
- SALL2 (spalt like transcription factor 2)
- CYFIP2 (cytoplasmic FMR1 interacting protein 2)
- SLIT3 (slit guidance ligand 3)
- PLK3 (polo like kinase 3)
- MAP4 (microtubule associated protein 4)
- NAPA (NSF attachment protein alpha)
- DUSP1 (dual specificity phosphatase 1)
- NXN (nucleoredoxin)
- SEPTIN1 (septin 1)
- C3 (complement C3)
- STARD13 (StAR related lipid transfer domain containing 13)
- RGS2 (regulator of G protein signaling 2)
- NPR2 (natriuretic peptide receptor 2)
- CCN2 (cellular communication network factor 2)
